Disease: Progressive spastic paraplegia
Species: Homo sapiens
Database: DisGeNET, all sources
UMLS: C1855483
Class: Finding

Score 0.3 or more (1):
GCH1

Score 0.1 to 0.3 (58):
ABCD1 KIF1A COX15 ECHS1 MARS1 MT-ATP6 NDUFA2 COXFA4 NDUFA9 NDUFA10 NDUFS1 NDUFS2 NDUFS3 NDUFV1 NDUFS4 NDUFS8 NDUFV2 PDHA1 RTN2 SDHA SURF1 KDM5C AP4M1 SLC33A1 WASHC5
AP5Z1 FARS2 AP4B1 PNPLA6 AP4S1 CCT5 ATP13A2 AP4E1 FLRT1 RAB3GAP2 NDUFA13 TACO1 LIPT1 ZFR FOXRED1 NDUFA12 KIDINS220 HACE1 KLC2 NDUFAF5 FA2H PGAP1 SLC19A3 SELENOI NDUFAF2
MTFMT CPT1C NDUFAF6 IBA57 KY ARSI NDUFS7 PET100
